# patent cardiac foramen ovale

Organism: Mus musculus
Source: Mouse Genome Informatics, Mammalian Phenotype annotations of single-gene genotypes

incomplete closure of the atrial septum after birth, resulting in a flap or a valve-like opening in the atrial septal wall

Genes whose perturbation gives this phenotype (6):
- b2b635Clo: b2b635Clo/b2b635Clo PMID:28530678
- Ccn1 (cellular communication network factor 1): Ccn1<tm1Lfl>/Ccn1<+> PMID:17023674
- Gata4 (GATA binding protein 4): Gata4<tm1Grg>/Gata4<+> PMID:22589735
- Gja1 (gap junction protein, alpha 1): Gja1<M1Jrt>/Gja1<+> PMID:16155213
- Hey2 (hairy/enhancer-of-split related with YRPW motif 2): Hey2<tm1Gess>/Hey2<tm1Gess> PMID:15389319
- Nkx2-5 (NK2 homeobox 5): Nkx2-5<tm1Wehi>/Nkx2-5<+> PMID:11073884; Nkx2-5<tm4Rph>/Nkx2-5<+> PMID:11073884; Nkx2-5<tm2.1Mwc>/Nkx2-5<+> PMID:28352650; 1 more

Identifier: MP:0004225
Synonyms: persistent cardiac foramen ovale; PFO
Parent terms: is a abnormal interatrial septum morphology
